GO term: tryptophan-tRNA ligase activity
Species: Aspergillus nidulans FGSC A4
Database: Gene Ontology annotations
Description: Catalysis of the reaction: ATP + L-tryptophan + tRNA(Trp) = AMP + diphosphate + L-tryptophanyl-tRNA(Trp).
Identifier: GO:0004830
Synonyms: tryptophanyl-tRNA synthetase activity
Parent terms: is a aminoacyl-tRNA ligase activity
Aspect: molecular function
Evidence codes: IBA biological aspect of ancestor; IEA electronic annotation

Genes annotated directly (2):
- ANIA_06488 (tryptophan--tRNA ligase MSW1): enables, IBA; IEA
- ANIA_10475 (tryptophan--tRNA ligase WRS1): enables, IBA; IEA
